# cytotoxic T cell pyroptotic cell death

Organism: Bos taurus
Source: Gene Ontology annotations
Aspect: biological process
Evidence codes: ISS sequence or structural similarity

A pyroptotic cell death process that occurs in a cytotoxic T cell.

Genes annotated directly (1):
- GZMO (granyme O): involved in, ISS

Identifier: GO:1902483
Parent terms: is a pyroptotic cell death
